hepatitis A
Homo sapiens, Alliance of Genome Resources disease annotations

A viral hepatitis that results in inflammation located in liver, has material basis in Hepatitis A virus (Hepatovirus ahepa), which is transmitted by ingestion of contaminated food or water, or transmitted by direct contact with an infected person. The infection has symptom fever, has symptom fatigue, has symptom loss of appetite, has symptom nausea, has symptom vomiting, has symptom abdominal pain, has symptom clay-colored bowel movements, has symptom joint pain, and has symptom jaundice.

Identifier: DOID:12549
Synonyms: infectious hepatitis; viral hepatitis A; viral hepatitis, type A
Parent terms: is a Enterovirus Infections; is a Human Viral Hepatitis
Evidence codes: IAGP association of genotype and phenotype; IEP expression pattern

Associated genes (5):
- TNF (tumor necrosis factor): marker, IEP PMID:9047083
- ACE (angiotensin I converting enzyme): implicated, IAGP PMID:12458570
- XRCC1 (X-ray repair cross complementing 1): implicated, IAGP PMID:22135187; IAGP PMID:29558945
- CTLA4 (cytotoxic T-lymphocyte associated protein 4): marker, IEP PMID:26347518
- PDCD1 (programmed cell death 1): marker, IEP PMID:26347518
